Organism: Mus musculus
Source: PanglaoDB
Organ: Embryo
Germ layer: Zygote

Canonical markers (3):
Krt7, Parp1, Perp

Other markers (23):
- Ackr2 (atypical chemokine receptor 2)
- Pthlh (parathyroid hormone-like peptide)
- Mlana (melan-A)
- Cdx2 (caudal type homeobox 2)
- Ascl2 (achaete-scute family bHLH transcription factor 2)
- Ttpa (tocopherol (alpha) transfer protein)
- Dlx3 (distal-less homeobox 3)
- Serpine1 (serine (or cysteine) peptidase inhibitor, clade E, member 1)
- Tfeb (transcription factor EB)
- Sirt1 (sirtuin 1)
- Igf2 (insulin-like growth factor 2)
- Cd4 (CD4 antigen)
- Adam19 (ADAM metallopeptidase domain 19)
- Inhba (inhibin beta-A)
- Elf5 (E74-like factor 5)
- Hand1 (heart and neural crest derivatives expressed 1)
- Gcm1 (glial cells missing homolog 1)
- Tnfrsf9 (tumor necrosis factor receptor superfamily, member 9)
- Hopx (HOP homeobox)
- Lif (leukemia inhibitory factor)
- Cyp24a1 (cytochrome P450, family 24, subfamily a, polypeptide 1)
- Phlda2 (pleckstrin homology like domain, family A, member 2)
- Star (steroidogenic acute regulatory protein)

Cell type: Trophoblast cells
